# GOBP_POSITIVE_REGULATION_OF_UBIQUITIN_PROTEIN_TRANSFERASE_ACTIVITY

Organism: Mus musculus
Source: MSigDB 2026.2.Mm, GO biological process

positive regulation of ubiquitin-protein transferase activity

Members (9):
Cdc20, Rps2, Arrdc3, Cdc14b, Ube2s, Arrdc4, Bmi1, Mastl, Fzr1

Exact source: GO:0051443
